# PMC9292367-ALZ-18-88-s001.xlsx-Apx1 AD Associated proteins-Down-regulated In AD Early AD MCI

Organism: Homo sapiens
Source: Enrichr library Rummagene signatures
Set type: gene sets mined from supplementary tables of open-access papers
Resource: https://rummagene.com/

Labelled down (427):
SULT1A3, TRRAP, DAPP1, TBL1X, APBB1IP, LIFR, STK4, CXCL5, MGMT, GALNT2, DDC, PDGFRA, P4HB, CD84, ITGB1, LAT2, CDH17, PLXNB3, PTPN6, NFKBIE, PPP1R2B, ANXA4, CCL17, PRDX6, TIGAR,
PLA2G10, BRK1, FOXO1, TOP2B, FKBP5, FKBP7, EGFR, LRP1, CDH5, PFKM, KRT19, FUS, DEFB4A, LAT, OSMR, TNFAIP8, TXNDC5, PTP4A1, WASF3, ILKAP, DAG1, NF2, CD63, CSF1, SNAP29,
ADM, ABL1, S100A11, HMOX2, CLEC1B, WASF1, MAP2K6, MANSC1, CD2AP, PRKRA, NOMO3, C1QA, CNDP1, TDRKH, CDKN1A, NADK, ITGB1BP1, CETN2, FETUB, EGF, GOPC, CD40LG, ARHGEF12, EIF5A, USP8,
ALCAM, PTX3, STAMBP, KIFBP, SH2D1A, PFDN2, TMSB10, ROBO2, RPS6KB1, HDGF, EIF5AL1, LYN, ARHGAP1, AREG, CD164, FADD, ERBIN, RRM2B, ATG4A, CA13, TNFSF14, LAMA4, CTRC, STX16, PRSS3P2,
FBP1, MCFD2, ITGB1BP2, ENTPD2, CLSPN, METAP1, NCF2, MMP7, AXIN1, GFER, XCL2, TYMP, INPPL1, HCLS1, MANF, PARP1, LACTB2, TGFBR3, BTC, SULT1A2, CCL8, CFC1, QDPR, FOXO3, DPP7,
CBL, PREB, TNFSF10, CALR, RP2, SKAP1, STIP1, IL1B, YES1, SCLY, TPP1, MIF, RIGI, BAMBI, AARSD1, APEX1, CCT5, SERPINB6, GLO1, PVALB, CXCL3, VEGFD, FES, ESAM, EPHA10,
CPM, PPP3R1, FLT3, WWP2, IGSF3, FAM3B, ITGA6, KYNU, AHCY, CFC1B, NT5C3A, BANK1, KLK4, SIRT5, HEXIM1, IL13RA1, CXCL6, GLB1, LAP3, PMVK, NRTN, SULT1A1, GP1BA, PPP1R2, SDC4,
IRAG2, DFFA, LGMN, TANK, FGR, FUT8, MAGED1, LTA4H, RET, PAG1, FLI1, ATP6V1D, PRDX3, ANXA1, FAS, DNAJB1, GP6, METAP1D, SOD1, TCL1A, CNPY2, CHL1, HPGDS, PPIB, NUB1,
SRC, DAB2, CCL2, AOC3, ITGA11, CX3CL1, CDC27, CTF1, PTGES3L-AARSD1, EZR, PLXNA4, DGKZ, PAPPA, CSNK1D, TACC3, STX8, SDC1, CXCL1, SUMF2, DCTN1, ATP6V1F, HSPB6, MAX, PEBP1, ERBB2,
VPS37A, COCH, MMP3, TGFA, BID, SCARF1, AIFM1, GAMT, INPP1, PRKCQ, ARSB, ITGB7, BAG6, XCL1, SOD2, CRKL, NAMPT, NOMO2, GALNT10, DEFB4B, CRELD2, YTHDF3, RASSF2, DCN, IGFBP3,
PTPN1, PSIP1, NFATC3, IRF9, BGN, ZBTB17, ENO2, NELL1, PLXDC1, DIABLO, DCTN2, CERT1, AOC1, PTPRJ, AKT1S1, PRSS1, TNFRSF10C, CBLN4, IQGAP2, WAS, MAP4K5, CD40, CTSD, SCAMP3, SEPTIN9,
TBL1Y, VAT1, EIF4G1, PRSS3, STC1, FXYD5, AIF1, IL7, ABHD14B, ARHGAP25, MEP1B, VAMP5, EGLN1, IRAK1, TRIM21, IKBKG, HNMT, FKBP1B, TNR, TIMP4, FGF19, SH2B3, WNT9A, DCTPP1, LYPD1,
TNFRSF14, TNFRSF10D, MVK, NAA10, GSAP, CD8A, STX6, ZBTB16, TNFSF13B, TNC, FAP, PPP1R2P1, CCL11, ITGB2, DPEP1, BCR, PHOSPHO1, NBN, PECAM1, PPP1R9B, PAK4, SMAD1, NFATC1, ING1, PARK7,
PCSK9, DECR1, CCL5, CAMKK1, CDON, VCAM1, CD69, ANXA11, GUSB, GRAP2, TNFRSF10A, TP53, CASP2, CLIP2, BACH1, DRG2, FLT1, TBCB, ALDH1A1, CD46, USO1, SMOC1, NUCB2, TNFRSF10B, EIF4B,
PRDX5, CASP3, PRSS2, ERP44, CRADD, VPS53, CHIT1, CNTN5, PRDX1, FKBP4, SCG2, PPM1B, CES2, PPY, NOMO1, PIK3AP1, HTRA2, SNAP23, IMPA1, PSME1, PRKAB1, AKR1B1, NUDT5, ACAA1, ACTN4,
THOP1, IFNLR1, DPP10, CANT1, CXCL2, MASP1, AIMP1, PLA2G4A, IL1R2, AGRP, FABP9, OMG, PXN, SRPK2, MAEA, PDP1, TRAF2, TXLNA, ICA1, UMOD, CCN1, PAM, SULT1A4, SPINK4, KYAT1,
CNTN2, CALCOCO1, IRAK4, CDHR5, SPRY2, MESD, NCS1, CCL13, STXBP3, FGF2, CRHBP, CNTN1, FHIT, SIRT2, SNCG, BIRC2, SELP, VASH1, FGFBP1, DPP4, MYO9B, ERBB3, COMT, ANGPTL4, EDAR,
ENAH, CLSTN2

Study: PMC9292367
